Blood expression cluster 21: Neutrophils - Unknown function
Homo sapiens, Human Protein Atlas

Genes (492):
ABAT, ABCG1, ABHD12B, ABHD13, ABTB1, ACTN1, ADAM8, ADGRE3, ADGRG3, ADIPOR1, AGO4, AGRP, AGTRAP, AHCTF1, AKIRIN1, ALDH9A1, ALPK1, AMACR, AMPD3, ANKRD34B, ANXA11, APOBR, ARHGAP15, ARHGAP25, ARHGAP9,
ARHGEF37, ARHGEF40, ATP7A, AVL9, B2M, B3GNT5, B3GNT8, BASP1, BAZ1A, BBIP1, BCL3, BCL6-AS1, BKGD, BMAL1, BOD1L1, BTBD9, BTN2A1, BTNL8, C17orf107, C18orf32, C1D, C1RL, C2orf68, C2orf76, CA4,
CABIN1, CAMK2G, CANT1, CASS4, CAVIN2, CBX7, CCDC125, CCDC146, CCL3L3, CCNI, CCNK, CCNT1, CCP110, CCPG1, CDA, CDK11A, CEACAM1, CEACAM4, CEBPD, CEP19, CEP295, CERS4, CFAP45, CFAP92, CHD1,
CHMP2A, CIRSR, CKLF, CLDN10, CLEC4E, CLK1, CMTM1, CMTM5, CNBP, CNN2, CNTNAP3B, CNTNAP3C, COL18A1, COQ8A, CREB5, CRISPLD2, CRK, CRLF3, CRTC2, CSF3R, CTDSP1, CUL3, DAND5, DCTN4, DDIT3,
DDX6, DEFA1, DEFA3, DEFA4, DGAT2, DGCR2, DNAJC25-GNG10, DNTTIP1, DPP8, DSTYK, DYNC1H1, DYSF, EAPP, EFEMP2, EFHD1, EGLN2, EHMT1, EIF1B, EIF4E3, ELOVL5, ENKUR, ENSG00000260170, ENSG00000283809, ENSG00000284956, ENSG00000288796,
ENSG00000289791, EPC1, EPC2, ERF, ERMN, ERV3-1, ERVH48-1, EVI2A, EXO5, EYS, F11R, F2RL1, FAM53C, FBXL13, FBXL5, FCAR, FCGR2A, FCHSD1, FFAR2, FHIP1B, FLOT2, FMNL1, FOLR3, FOS, FOXO4,
FPR1, FRAT1, FRAT2, FYB1, GABARAPL2, GADD45B, GCA, GDF15, GID8, GIGYF1, GLIPR2, GNB2, GNG10, GP1BB, GPANK1, GPR27, GPSM3, GPX3, GSK3A, GSTO2, H2AC8, H2BC17, H2BC9, H3-3A, H3-3B,
H3-5, H3C10, H4C1, H4C8, HBA1, HDAC7, HDGFL3, HELZ2, HERC3, HIF1A, HLA-A, HNRNPC, HRH2, HYAL1, ICAM3, ID1, IFITM2, IFRD1, IL17RA, IL1RAP, INKA2, INTS8, IP6K1, IQCE, ITGA5,
ITM2B, IVNS1ABP, KBTBD7, KDM6B, KIAA0232, KIF3C, KLF15, KLF7, KLHL21, KPNB1, LAMTOR4, LCOR, LETM2, LIMK2, LIMS4, LIN37, LOC128031837, LOC128071547, LOC128092253, LRCH4, LRIG2, LRP10, LRRC51, LRRC75A, LTB4R,
MAF1, MAGEF1, MAP3K3, MAP3K7CL, MAP7D1, MARCHF5, MARF1, MARK2, MBLAC1, MBOAT7, MBP, MCL1, MCTP2, MED28, MEGF9, METTL4, MFN1, MGRN1, MINDY1, MISP3, MKLN1, MMD, MNDA, MPPE1, MPZL3,
MSL2, MSRB1, MSRB2, MT-ATP8, MT-ND1, MTARC1, MTHFS, MTMR3, MYADM, MYL9, MYLK, N4BP1, NAIF1, NARF, NAT8B, NATD1, NBPF26, NCF4, NIPBL, NKTR, NLRC5, NOTCH1, NR6A1, NRDC, NRXN1,
NUP153, NUPR1, OASL, OAT, OR11G2, OR52K2, ORAI2, OSTF1, PACRG, PACS1, PADI2, PADI4, PAK2, PAK4, PALS1, PARN, PDAP1, PDLIM7, PDZD7, PEAK3, PELI2, PGCKA1, PGLYRP1, PGS1, PHF1,
PHF12, PHOSPHO1, PIAS1, PIP4P2, PKN2, PLEKHG3, PLPPR2, PNPT1, PNRC1, POLR2J3-UPK3BL2, PPBP, PPIF, PPM1A, PPM1B, PPP1R11, PPP1R12B, PPP1R21, PPP4R1, PRDM5, PRELID3A, PRKD2, PROX2, PRRG4, PSTPIP1, PTAFR,
PXN, PYGL, QPCT, R3HDM4, RAB29, RAB3D, RAB3GAP1, RBM7, RBMS1, RELL1, REM2, REPS2, RFFL, RFX2, RFX3, RGL2, RGL4, RGS14, RGS18, RIPOR2, RNF19B, RNF216, RNF24, RNF44, RNPC3,
ROPN1L, RPGR, RPGRIP1, RPL17-C18orf32, RSF1, RTF2, RTN3, RYK, S100A11, SAFB2, SBNO2, SDC2, SDCBP, SECISBP2, SEMA4D, SEPTIN5, SETD2, SGK1, SH3BGRL2, SHOX, SIPA1, SIRPA, SKA1, SLC16A3, SLC22A4,
SLC25A16, SLC37A3, SLC40A1, SLC45A4, SLC68A1, SLCO1A2, SLCO3A1, SLK, SMCHD1, SMURF2, SNRK, SOCS3, SORL1, SPAG9, SPARC, SPINK9, SQSTM1, SRGN, SRRM2, ST20-MTHFS, ST3GAL6, STARD10, STEAP4, SULT1B1, SUMO4,
SVIL, TADA2B, TALDO1, TAS2R40, TBC1D14, TBC1D25, TBKBP1, TBL1X, TECPR2, TET2, TEX54, TGFA, THRA, TIGD1, TIPE2, TM2D3, TM6SF1, TMCC1, TMEM119, TMEM121B, TMEM265, TMEM40, TMEM43, TMEM45B, TMEM71,
TMEM91, TMOD2, TMX4, TNFRSF10C, TNFSF14, TOM1L2, TRAPPC14, TREM1, TREML1, TRIM21, TRIM24, TSC22D3, TSEN34, TSHZ3, TSPAN16, TSPAN18, TTC9, TUBA4A, TUBA4B, TUBA8, TUBB1, TXNIP, TZMP1, UBALD2, UBE2G1,
UIMC1, UMAD1, USHBP1, USP10, USP42, UTY, VHL, WBP2, WDR82, WLS, XKR8, XPC, XPO6, XRCC1, YIPF3, YIPF4, YPEL3, ZBED11, ZBED6, ZC3H3, ZEB1, ZFX, ZMAT2, ZNF148, ZNF154,
ZNF169, ZNF217, ZNF319, ZNF324, ZNF33A, ZNF350, ZNF354A, ZNF396, ZNF431, ZNF436, ZNF585A, ZNF586, ZNF595, ZNF641, ZNF646, ZNF658, ZNF669
